Relations of Homo sapiens KRTAP13-2 in MSigDB transcription factor motif sets, through Pathway Commons

KRTAP13-2 has its expression controlled by FOXC1; FOXO4; JUN; LEF1; POU3F2; YY1.